# GOBP_VIRION_ASSEMBLY

Organism: Mus musculus
Source: MSigDB 2026.2.Mm, GO biological process

virion assembly

Members (29):
Apoe, Bicd1, Chmp1a, Chmp1b, Chmp2a, Chmp2b, Chmp3, Chmp4c, Chmp5, Chmp6, Chmp7, Ddx6, Lrsam1, Mvb12a, Mvb12b, Nedd4, Pcx, Pdcd6ip, Rab1a, Rab1b, Rab43, Spcs1, Tbc1d20, Tsg101, Usp6nl,
Vps37b, Vps37c, Vps4a, Vps4b

Exact source: GO:0019068
